Organism: Mus musculus (genes given as human orthologs)
Source: Harmonizome dataset MPO Gene-Phenotype Associations
Set type: phenotype
Association: gene-phenotype associations from phenotyping studies of knockout mice
Measurement: association by various assays depending on phenotype

Genes (8):
- FSHR (follicle stimulating hormone receptor)
- HOXA13 (homeobox A13)
- KISS1R (KISS1 receptor)
- PROKR2 (prokineticin receptor 2)
- LHX9 (LIM homeobox 9)
- TNF (tumor necrosis factor)
- ESR1 (estrogen receptor 1)
- FAS (Fas cell surface death receptor)

Gene list: abnormal vagina size
anomaly in the size of the female reproductive canal located between the uterus and the vulva (Mammalian Phenotype Ontology, MP_0008977)
Link: http://www.informatics.jax.org/searches/Phat.cgi?id=MP:0008977
